mitochondrial inner membrane presequence translocase complex (GO:0005744)
Caenorhabditis elegans, WormEnrichr library GO Cellular Component 2018

Set type: genes annotated to a Gene Ontology cellular component

Genes (10):
- timm-17B.1 (putative mitochondrial import inner membrane translocase subunit tim-17B.1)
- timm-17B.2 (Translocase, Inner Mitochondrial Membrane)
- dnj-21 (Mitochondrial import inner membrane translocase subunit TIM14)
- scpl-4 (Mitochondrial import inner membrane translocase subunit TIM50)
- Y94A7B.11 (Reactive oxygen species modulator 1)
- C34C12.8 (GrpE protein homolog, mitochondrial)
- F45G2.8 (Mitochondrial import inner membrane translocase subunit tim-16)
- timm-23 (Mitochondrial import inner membrane translocase subunit TIM23)
- F56B3.11 (Mitochondrial import inner membrane translocase subunit Tim21;TIM21-like protein, mitochondrial)
- romo-1 (Reactive oxygen species modulator 1)
